# hsa-miR-1273e

Organism: Homo sapiens
Source: Harmonizome dataset TargetScan Predicted Nonconserved microRNA Targets
Set type: microRNA
Association: target gene-microRNA associations predicted using nonconserved miRNA seed sequences
Measurement: association by computational motif search

microRNA 1273e. microRNAs (miRNAs) are short (20-24 nt) non-coding RNAs that are involved in post-transcriptional regulation of gene expression in multicellular organisms by affecting both the stability and translation of mRNAs. miRNAs are transcribed by RNA polymerase II as part of capped and polyadenylated primary transcripts (pri-miRNAs) that can be either protein-coding or non-coding. The primary transcript is cleaved by the Drosha ribonuclease III enzyme to produce an approximately 70-nt stem-loop precursor miRNA (pre-miRNA), which is further cleaved by the cytoplasmic Dicer ribonuclease to generate the mature miRNA and antisense miRNA star (miRNA*) products. The mature miRNA is incorporated into a RNA-induced silencing complex (RISC), which recognizes target mRNAs through imperfect base pairing with the miRNA and most commonly results in translational inhibition or destabilization of the target mRNA. The RefSeq represents the predicted microRNA stem-loop. [provided by RefSeq, Sep 2009] (NCBI Entrez Gene Database, 100526648)

Genes (375):
ADH1A, ZBTB37, SLC35D3, RPS13, ANO3, CENPS, CHODL, DYNLT5, KCNJ8, TRMT13, DMRTA1, SAMD3, TMPRSS15, RNPEP, OSTF1, HDX, EFHB, CCBE1, CCDC174, EDNRB, VPS13C, FBXL3, FBXO31, PPP1R9A, PCDHB7,
CCDC198, CZIB, UPP2, PARP2, LPCAT2, NEMP2, MYCBP2, MED18, MAPKAPK5, NMD3, SLC16A9, ZNF333, CYP11B1, DMTF1, STARD7-AS1, POLR3B, SNX21, NPR3, ERCC6, RNF175, MARVELD2, FAM241A, LPO, CXCL8, MMACHC,
MEIS2, SLC39A6, OPRM1, SBSPON, PPP2CB, MYNN, PPFIA1, RAG2, MBD1, TMT1A, APPL2, POMK, TAPBP, NBEA, VPS13B, ARHGDIB, ZNF747, SLC22A15, HS3ST2, NRBF2, PLEKHG7, SOBP, MMP20, SLC34A2, PABIR3,
SIGLEC5, SLC12A8, HSD3B7, MLLT11, NDUFC2, POTEM, FLVCR2, AGMAT, SEC61A2, RBP1, ZNG1F, ZNG1E, ZNG1B, ZNG1A, GNLY, EPHA10, PAQR5, TSLP, CCR6, JAKMIP2, COL6A6, RMDN1, S1PR1, CDH23, ZNG1C,
TRIM59, DPY19L4, ZNF527, GFPT1, MINPP1, ZNF69, RHD, IQCJ, TGFBI, SLC68A1, BACE2, NMNAT3, ACBD4, CAPZA1, POC1B, GRAMD2A, F11R, TMOD2, SERPINB9, DBR1, C1QTNF7, MTFMT, ZNF639, CEBPB, NKIRAS1,
SUCLG2, VPS33A, VPS16, ADCK5, ZNF701, ABCC4, ASB1, SCD5, ORC5, PFAS, CPB2, FGF8, UTY, PPT1, IHO1, TGS1, ZNF320, SLITRK2, PAPOLB, PM20D2, FLCN, LOC81691, BTLA, IL12B, AARSD1,
PEAR1, DNAJC14, LRRC55, ACP5, APOLD1, CTSE, BTC, ASPN, CYP4V2, DEFA5, SLCO4C1, PMPCB, STATH, MTDH, NDUFB6, TMPRSS11BNL, SLC35A3, TMPRSS11E, SGPP1, NUDT15, PIGW, CRYBG1, AHNAK, TMEM14EP, ZNF709,
TRIM27, ZNF490, CTNND1, FCAR, ZNF595, CRTAP, SLC35F1, EIF3A, RBM8A, HTN3, GOLGA6L6, RFT1, ACKR2, CLEC17A, SHOX, DCDC1, S100PBP, DNAJC9, ARHGAP28, SERINC1, PCDHB11, TRIM16, NHLRC1, EPHA7, ZNF814,
BAG1, CCDC125, MDFIC, RPL32, RNF6, SPRYD4, TTC22, ORMDL1, MAP4K5, SUSD5, IL17A, KIAA1755, TRIM16L, SIGLEC14, PLEKHA5, KY, SLC47A1, ZNF431, PPID, MRPL42, TMEM52B, CHMP5, DLG3, NEK2, PCDHB10,
CEACAM19, GSDMA, GOLGA6L1, CHSY3, ERCC8, ACADL, GPHRB, ERMP1, GABRA3, ATP6V0D2, NUDT21, RFFL, FBLN1, GDAP1, ZNF708, HAUS6, ARCN1, GCSAML, FAM217B, ZNF585B, SDAD1, GPR34, ATMIN, CCR1, PFKM,
GASK1B, MED13L, PREP, CPA4, GM2A, UFL1, PACSIN2, SEMA4D, CP, MRPL35, ZNF860, GRAMD2B, SLC48A1, RRM2, ZNF528, NEDD4, ESRRG, GALNT12, AK2, ADRA1A, PLEKHH1, TNFAIP8, SRRM4, AFMID, ZCCHC4,
SNX13, CPM, MSMO1, SIKE1, CHSY1, SYNPO2, LCORL, ATF7IP2, NHLRC3, RAB39A, HOXA13, CD28, CPN1, ZC3HAV1, EIF1, SEC62, NRG1, APOBEC3F, CCDC89, CD300LD-AS1, ZNF239, PCCA, THAP9, KLHL4, TANGO2,
MCF2L, ANKRD29, LAPTM5, JAKMIP1, TENT5D, ACO1, MS4A10, MLANA, SLC24A2, SIK2, KCNJ2, SIGLEC11, ABCA1, EEF1A1, NNAT, MBNL3, CRIPT, TMEM14A, CLIC5, AK5, APAF1, PLCXD2, FAM111A, RNF170, LYSMD3,
VPS53, ASB16-AS1, SAMD5, NPAP1, PDE6A, CMC1, ST8SIA4, KRTAP1-3, MRPS27, ZNF599, PHKB, OPHN1, NR3C1, REC8, MAB21L4, IMPDH1, ATP5MGL, ZKSCAN5, SLX4, MSR1, EGF, CCNT2, ESRP1, TFAP2B, ENDOU,
OSBPL8, SLC25A45, PPP5C, BCL2, CDK17, RETREG1, GRP, MBL2, ACVR1C, HCAR1, CCNC, MPV17L, DLST, SUSD1, SCML2, TTC39A, TUBB6, CYP4Z1, TBX5, ZNF415, IBSP, ULK2, DUSP5, GLO1, TRIM32

Link: http://www.targetscan.org/cgi-bin/targetscan/vert_70/targetscan.cgi?mirg=hsa-miR-1273e
